Organism: Homo sapiens
Source: Harmonizome dataset CCLE Cell Line Gene Expression Profiles
Set type: cell line
Association: gene-cell line associations by differential expression of gene across cell lines
Measurement: gene expression by microarray

High expression (269):
DCDC2, PAPLN, NUDCD3, VPS41, VCAN, DYNC2LI1, IQUB, THNSL2, SLC22A2, SPTBN1, CMTM3, LOC100422737, UGT2A3, PLEKHH2, KCP, ACMSD, MKLN1, SKAP2, HOXA-AS3, CYS1, KCNJ16, MYOM3, GCC2, LRSAM1, CLASP1,
MTMR10, ZMIZ2, PTPN3, SLC17A1, WSB1, SALL1, CCDC198, HNF1B, TMEM245, EFCAB12, BTG1, PDZK1IP1, PJVK, TRPC1, ANXA4, MMP24, STK36, LRRC37A3, HERPUD2, COL4A3, TRIM55, ENTREP2, CYP27A1, PPP1R1A, CLDND1,
KIAA0753, CPNE7, KIF12, ACHE, ARL4C, NAGLU, CDH16, EHHADH, ALPK3, SMTNL2, VCAM1, ZNF474, UGCG, NEK6, BEAN1, SHISA9, CCDC191, AGPAT4-IT1, PPIA, PILRB, ADAMTS9-AS2, HIPK2, MIOX, LRRN4, NPR1,
PKHD1, STAT1, ZBTB20, CRYM, SGSM2, SLC24A1, LEPROT, PSAP, SLC2A2, EBF4, MAPKAPK3, CX3CL1, MICU1, SRI, CASD1, TCN2, KLF6, CPD, LOC284080, ZNF853, NPEPPS, HOXA-AS2, RSPH14, DAZAP2, HOXA3,
CFAP69, IRAK2, SLC17A3, HOXA4, TSGA10, TMEM163, JAK1, CTTNBP2, HABP2, CLIP2, ITGA3, TK2, ANKIB1, KLF11, RRAD, PCSK5, MMP7, HOTAIRM1, HOXA5, USP40, LYRM9, KL, ABR, ATXN1L, DZIP3,
SERPINA6, SLC34A2, ZNHIT6, HOGA1, KCNJ13, PPP1CB, PLA2R1, MGRN1, DNAH7, IFT70A, KLHDC7A, DCTN2, IL32, DMTN, ENTPD4, TTLL6, EXOC4, CAPZA2, NFKBIZ, CFLAR, MMP11, LOC100129098, KANSL1L, EGOT, LDAF1,
GPRC5C, DNAAF4, CPM, ITGAV, EFCAB6, ZNF19, AKR1B1, PARP3, RHOT1, ASXL2, LINC01963, STARD3NL, NNMT, PPP2R3A, CCT6A, TNFSF10, FNDC11, IGDCC4, SNX29, CASK, SPAG17, ZMAT3, DNAAF11, RHBDF2, ATG16L1,
BCO2, BFSP1, CNOT11, ERFE, CYREN, UXS1, FLRT3, KATNIP, RTN4, GLYATL1, OGDHL, PON2, SLC35F5, HBP1, ZNF608, USP31, BABAM2, EPDR1, SPTAN1, STAT4, PDAP1, DRC2, SHC2, HLF, UNC5CL,
CXCL5, CLEC4E, MCU, TP53BP2, RPL13, GRN, IFT56, RP1, LIAT1, PRDM4, GATAD1, ITFG1, HABP4, ESYT1, GHDC, SST, RAB11FIP1, SUCLG2, DNAAF9, CIMIP2C, PAFAH1B1, FAM110B, CFI, SDC4, GTF2IRD1,
TNPO3, LOC100506498, TES, PLA2G15, ELFN1, IQCK, PREX2, LAMP2, LOC100129034, KCNJ8, FCSK, TNKS, CCM2L, COBLL1, ZDHHC7, DRAM1, IFT38, XRCC5, SPATA6L, WDR35, KBTBD11, BAZ2B, NCEH1, MT1M, ITGB3,
NAPEPLD, SULT1C2, DOCK3, ZNF12, DNM1, ZNF337, NME5, LRRC36, EREG, SPATA20, FAM222B, RETREG1, MUC12, BICC1, DCBLD2, FLYWCH1, SPPL3, SEZ6L2, MACF1

Low expression (300):
LCP2, PRADC1, ZNF540, CD8B, PGLYRP2, ATP6V1G3, TSHR, LINC01599, GNB1L, KNL1, MPC1, CENPL, HAVCR2, LRRC3, C16orf82, PVALB, RNASEH2C, LINC00092, KY, KIAA0087, COX5A, DRD3, IGFLR1, C15orf61, NUDCD2,
POLR2G, CDKN3, TMEM216, DRAXIN, LCE2B, JTB, UAP1, PTTG1, OARD1, UQCC3, LAGE3, LOC729164, USF2, APOBEC2, ASPM, APBA1, IL17B, DLX5, LRR1, H1-4, SRRD, CNST, CCNB2, VNN3P, LOC151121,
NDC80, DSG1, PTTG3P, PABIR1, RIMKLA, CMC1, NDUFS6, ANP32E, HTATSF1, HAX1, DEFB129, KIF20A, ENSA, HBD, RGS1, TAF5, GZMA, NUF2, TICRR, FASN, MYPN, AGTR2, FANCB, NEK2, LOC100507353,
HAO2, VBP1, PRLR, FDPS, PSKH2, NR4A3, ZNF536, RPS6KB2, ZNRD2, ECE2, RIMBP2, SMCR5, DCPS, MZT1, KIFC1, HSPA14, NCAPH2, SAR1B, CENPW, FEM1B, LZIC, TIPRL, ZFR, PADI2, TIMM10,
EYA2, OIP5, SKA3, CCDC190, ADAM29, PTGER3, CCNA2, BOLA3, CYP7B1, CDC25C, CLDN20, SPC25, MRO, CCSAP, IDH3A, ADAMDEC1, IGHV4-31, UBL4A, NCAM1, TROAP, SUMO3, ZFY-AS1, SMC3, ARL9, RAD1,
PHF5A, GPC5, MRPL21, GMEB1, PIF1, ZAR1, LOC100507600, TNK2, COX8A, OR10H3, MC4R, TAS2R13, NIPAL3, PCP2, XRCC2, CCDC85A, ATP6V0B, CLIC6, FIBIN, NAA10, COPS4, FBXO45, TAF3, CDCA8, DCXR,
RNF113A, CDK1, GRK6, PSMG1, TAC4, PSMA4, LENG1, PDE5A, CDC20, EIF2B3, GPSM2, NCF2, CENPE, H3-4, ZNF101, TOGARAM2, LINC00410, LRRC55, GTSE1, PQBP1, NCAPG, CDH15, TRAF3IP3, USP1, PPFIA1,
NRSN1, PRPF19, EPRS1, KIF23, POLR1H, UHMK1, H2AZ1, GUCA2B, DUSP12, SDF2L1, ETFA, ACAT2, TAF15, TSEN15, DR1, CA8, KLHDC3, MRGPRX3, BORA, CTRB2, LUZP2, LINC00051, PDSS1, LOC100506585, GGCT,
NEK7, ENDOU, ADCY10, KIF4A, TDRD5, IYD, MYH13, GLB1L3, TTK, MRPL36, C11ORF48, CARD14, SRL, RBP3, TFEC, TEX11, CFAP95, MYO3B, TSPYL3, CDCA5, NUSAP1, DDI1, HSPA1A, IL37, MLLT1,
CSTF2, CETP, PIGY, NLRP9, MYBL2, ERCC6L2-AS1, ARV1, LELP1, MND1, CCDC85B, RWDD1, CENPN, CNIH1, EIF1AD, SRMS, PPP4R2, SP8, H3C7, MAP3K10, USE1, ADGRD1, KIF2C, PAGE4, DSN1, CRYBB2,
CLTB, KRT78, RRM1, CYP4B1, RMI1, COL25A1, FAM24A, LYAR, SPINK5, DGKZ, CCDC18, STIL, LGALS13, PDZRN3, OCA2, YY1AP1, FIRRM, TEX55, SLX9, ZNF511, LYRM7, NEUROG1, GRK2, LOC100507562, NT5C3A,
MYO1G, THAP7, ATP1A4, SGO2, TOP2A, PANK3, DUSP9, SAP30L, TMEM126A, RPS19BP1, DYNLT5, DPY19L2P3, ANKRD54, RSAD2, CDCA2, PSMC3, ARHGAP11A, S100B, TMC8, NPHS1, SNED1, FST, ACE2, POSTN, NRAD1

Set: CAL54
